Transcription factor: RBCK1 (RANBP2-type and C3HC4-type zinc finger containing 1)
Species: Homo sapiens
Database: ChEA3 tissue library, prostate
Content: genes co-expressed with the factor in samples of this tissue

Co-expressed genes (300):
RFNG, LMF2, TAFAZZIN, RAB11B, GPR108, TRIB3, CD151, HGS, PFKL, NR1H2, SLC25A6, AKAP17A, TMEM259, AGPAT2, NPEPL1, SHARPIN, PCED1A, PGLS, NAT9, SLC75A1, UCKL1, ZFPL1, STXBP2, PPP4C, TYK2,
LZTR1, ARFGAP1, CENPT, SCRN2, IKBKG, CPNE1, RHOT2, MAF1, CDK9, PRKCSH, OTUB1, RABAC1, CC2D1A, EPS8L2, TRADD, STARD3, PRDX5, RAD23A, FKBP8, PABPC1L, C11orf68, LSR, GTPBP6, PPP2R3B, TSPO,
GIPC1, ROBO3, PCIF1, KLC2, RABGGTA, MUS81, TPD52L2, SPINT2, MAP2K2, UBXN1, TRPC4AP, GAA, SDR39U1, HDAC10, ITPA, MYDGF, TCEA2, PNPLA6, QTRT1, CHMP1A, GLI4, YJU2B, MCRIP1, MAP3K10, VKORC1,
BAP1, PFN1, ERGIC3, SLC26A6, CDIPT, NT5C, ZNF76, MANBAL, TEPSIN, TESK1, MAPK7, BAD, CDK2AP2, GTPBP2, TOP3B, FGD1, SCAF1, CARD19, TMUB1, SLC39A13, LIME1, FASTK, TNFRSF12A, POFUT2, TMEM256-PLSCR3,
TAX1BP3, PHPT1, RASSF7, MEN1, TMEM184B, ACADVL, TARBP2, GPS1, ZNF358, COPE, SLC35H1, RECQL5, ARRDC1, MOGS, ZNF524, DXO, R3HDM4, CHAC1, BMP1, MLF2, SLC25A39, TP53I13, ARSA, RING1, ARPC1B,
AGRN, FBXW5, PPP6R1, MAN2B1, TPBG, OGFR, S100A16, CTSZ, PCNX3, FPGS, ARHGEF1, BAG6, RNF31, AVPI1, BSG, TWF2, NFE2L1, GNAI2, INPP5E, ACOT8, VPS16, UNC119, VAT1, RXRB, MGAT4B,
VARS2, CEBPB, ZFTRAF1, CAMTA2, NDOR1, INTS1, LY6E, ENTPD6, ATP13A1, RBM42, SLC25A1, NELFB, YIF1A, EIF4EBP1, DCAF15, TECR, MAFG, MVD, PDXK, GRN, AMIGO2, VPS28, HOXB9, BBLN, TAF1C,
MED15, UBE2Z, ALDOA, TM9SF4, FLII, PPP2R1A, EDEM2, ITPKA, HSPBP1, PTTG1IP, THOC6, HACL2, EIF6, RAB38, ARL6IP4, GPR137, IDH3B, ARHGDIA, WBP2, GNA12, GPAA1, BCL2L1, MAP1LC3B, CSNK1G2, RRAS,
ANAPC2, RCE1, PIGT, DDA1, SMOX, PPP1R26, TMUB2, SLC38A10, PKN1, CUEDC1, TMEM129, UPP1, RFXANK, CDC34, SAMD10, XAB2, PKM, CD99, LGALS1, ADRM1, RTL8C, ZNF598, EML3, TRAF7, SHKBP1,
CD2BP2, BACC1, KRABD3, ETHE1, WDR18, SLC52A2, PPP1CA, TFE3, ATXN7L3, STRN4, TNIP2, CAPN1, POLRMT, CTTN, MIGA2, FTH1, PLD3, HOXB6, SLC10A3, ZNF282, SIRT7, OCIAD2, B3GAT3, ANO8, ZDHHC8,
HOXB5, PPP2R5B, DNTTIP1, RNH1, MPG, ARHGAP45, RPS28, ANKRD13D, DEF8, CHPF, PRPF40B, LAMB3, SKIC2, FKBP9, PDGFB, ZNF581, GIT1, FZR1, CYB5R3, MTCH1, ARHGEF18, SNX8, ZC3H3, HCFC1R1, DAPK3,
TNIP1, MAP2K7, RHBDF1, WDR83OS, ADAMTS13, CPSF1, SARS2, CIAO2B, LPIN3, PIP4P1, SSH3, MGAT1, UBC, CSNK1E, TMED1, TLE5, PMM1, PTOV1, TCIRG1, TMEM94, NOXA1, AC112497.1, CUL7, ACSS2, TAF6
